microRNA set: Chromosome 16
Species: Gallus gallus
Database: miEAA, miRBase Chromosomes mature

microRNAs (2):
- gga-miR-6566-3p
- gga-miR-6566-5p
